PXS-5120A
Homo sapiens, Probes & Drugs

Targets (5):
- LOX (lysyl oxidase): biochemical pActivity 5.76; cellular pActivity 5.9
- LOXL1 (lysyl oxidase like 1): biochemical pActivity 5.65
- LOXL2 (lysyl oxidase like 2): covalent; biochemical pActivity 8.05; cellular pActivity 8.05
- LOXL3 (lysyl oxidase like 3): cellular pActivity 7.8
- LOXL4 (lysyl oxidase like 4): biochemical pActivity 6.55
